# FOSL2 (FOS like 2, AP-1 transcription factor subunit) (part 3 of 3)

Organism: Homo sapiens
Source: UniBind robust binding sites
Method: ChIP-seq peaks with a well-placed motif match, within 1000 bases of a transcription start site; from most of the collection's experiments

Genes with a site, most supported first, continued:
ENSG00000272274, MIR1267, AL161431.1, AL355974.1, AL442128.2, ENSG00000225760, KLHL33, OSGEP, APEX1, PNP, RNASE7, ENSG00000259068, TRAJ24, TRAJ23, ENSG00000259003, ENSG00000259054, SLC7A8, RNU6-1138P, DCAF11, NRL, IPO4, AL136295.17, CHMP4A, ENSG00000254692, NFATC4,
G2E3-AS1, DTD2, ENSG00000203546, ENSG00000258897, ENSG00000258493, SRP54, ENSG00000258704, ENSG00000151327, PPP2R3C, FOXA1, TTC6, LOC112268136, MIA2, MIA2-AS1, RPS29, RN7SL1, L2HGDH, RNU6-1291P, STYX, ENSG00000258993, AL352979.2, AL365295.2, AL365295.1, CDKN3, FBXO34,
FBXO34-AS1, AL355073.1, LINC02284, LOC101927690, AP5M1, EXOC5, LOC100420347, RN7SL598P, L3HYPDH, DHRS7, ENSG00000258427, ENSG00000258989, SYT16, WDR89, LOC105370532, ZBTB25, ZBTB1, HSPA2, ENSG00000259160, ENSG00000289208, RDH11, ZFYVE26, RN7SL108P, ZFP36L1, ENSG00000280073,
SRSF5, ENSG00000258689, MAP3K9, AC004817.5, ENSG00000133961, LINC02274, TMED10, AL691403.2, ENSG00000258552, ADCK1, TSHR, GTF2A1, GTF2A1-AS1, ENSG00000258814, FLRT2, FLRT2-AS1, AL135746.1, AL136501.1, SPATA7, ENSG00000275198, ENSG00000258774, LYSET, MOAP1, ENSG00000259066, BTBD7,
UNC79, SERPINA6, SERPINA1, SERPINA9, DICER1, LOC124903372, ENSG00000259084, ENSG00000275033, AK7, EML1, DEGS2, YY1, MIR370, SNORD114-19, SNORD114-18, SNORD114-20, MIR154, AL355836.4, DYNC1H1, ENSG00000279140, CEP170B, TEDC1, LINC02346, MTMR10, ENSG00000259720,
LINC02352, KLF13, AC021231.1, ANP32AP1, MIR4510, TMCO5A, ENSG00000175779, LOC105370781, ENSG00000259269, RPLP0P10, C15orf62, ITPKA, RPAP1, TYRO3, ENSG00000259838, MAPKBP1, EHD4, PLA2G4E-AS1, RNU6-188P, TRIM69, SHF, AC051619.8, AC091074.3, AC091074.2, AC013452.2,
ENSG00000259709, ATOSA, ENSG00000287500, ENSG00000259301, ENSG00000261072, ENSG00000289948, MINDY2, MINDY2-DT, ENSG00000259393, RNF111, MYO1E, FAM81A, ENSG00000259557, TLN2, AC103740.2, RPS27L, SNX1, CIAO2A, LOC124900364, AC013553.3, AC011939.3, SMAD6, C15orf61, IQCH-AS1, MAP2K5,
CORO2B, ENSG00000259265, AC027237.4, TLE3, LRRC49, LARP6, ARIH1, ENSG00000261423, FAM219B, PTPN9, SNUPN, ENSG00000260235, IMP3, ENSG00000246877, NRG4, TSPAN3, ENSG00000280359, DNAJA4, HYKK, CHRNB4, ENSG00000261303, FDPSP9, ZFAND6, ENSG00000270919, MIR5572,
ENSG00000260836, C15orf40, ENSG00000260608, ENSG00000288850, ENSG00000291028, ENSG00000259630, ENSG00000259544, MFGE8, POLG, POLG-DT, KIF7, GDPGP1, CIB1, ENSG00000284626, NGRN, ZNF774, CRTC3, ENSG00000272888, ENSG00000289200, LETR1, LOC124903587, ENSG00000259424, MEF2A, ENSG00000259205, LOC102723335,
LRRK1, ALDH1A3-AS1, LOC124903567, TM2D3, ENSG00000289028, POLR3K, SNRNP25, MPG, LUC7L, FAM234A, ENSG00000261691, LMF1, AC009041.1, MAPK8IP3, RPS2, ENSG00000255198, ENSG00000255513, SNORA78, RAB26, PRSS22, AC003965.2, PKMYT1, AC004233.3, CLDN9, AC108134.2,
MEFV, CREBBP, GLIS2, PAM16, CORO7-PAM16, CORO7, MGRN1, UBN1, GLYR1, AC018767.1, AC087190.1, GRIN2A, ATF7IP2, AC130650.2, RNU6-213P, ABCC1, XYLT1, ARL6IP1, ENSG00000260342, SYT17, PDZD9, USP31, PALB2, DCTN5, IL21R,
AC145285.6, CD2BP2, ENSG00000260219, ZNF771, PHKG2, ENSG00000259897, LINC02192, ENSG00000261047, CHD9, AC007491.1, ENSG00000245694, ENSG00000289307, MMP2, MIR3935, CX3CL1, POLR2C, RNU6-269P, ENSG00000259846, TRADD, FBXL8, LRRC36, AC027682.3, ACD, PARD6A, GFOD2,
PSMB10, RNU6-22P, TERF2, NQO1, NQO1-DT, ENSG00000279123, PMFBP1, ENSG00000279591, ENSG00000270945, MLKL, ENSG00000280152, ENSG00000260706, LINC01227, MIR7854, LOC101928417, ENSG00000260340, CLMB, MAP1LC3B, ZFPM1, RNU6-430P, RPL13, ENSG00000200084, CDK10, LINC02166, AC129507.3,
ENSG00000262434, ABR, BHLHA9, WDR81, DPH1, HIC1, RN7SL624P, SMG6, SRR, PAFAH1B1, CTNS, SHPK, ENSG00000262304, ZFP3, ZFP3-DT, SPEM3, ENSG00000286007, FGF11, AC113189.3, CHD3, MIR4521, MYH10, AC087501.1, AC087501.2, CFAP52,
STX8, ARHGAP44, ARHGAP44-AS1, ELAC2, AC005304.1, ENSG00000251537, AC005324.5, ENSG00000260328, AC104024.3, PEMT, AC020558.1, FLII, SMCR8, TOP3A, B9D1, MAPK7, ENSG00000227078, RPS2P46, ALDH3A1, LOC124903956, ITM2BP1, NLK, TMEM97, POLDIP2, VMA12,
ENSG00000258924, UNC119, BLTP2, PHF12, GIT1, ATAD5, RPS17P3, ENSG00000265743, MIR365BHG, UTP6, TAF15, AC015849.2, LOC101927369, GGNBP2, ENSG00000289110, MIR378J, AC243585.1, SOCS7, MIR4734, AC006449.6, CWC25, MIR4727, LASP1, PNMT, CDC6,
ENSG00000287644, RNA5SP441, TOP2A, IGFBP4, TNS4, KRT223P, KRT13, JUP, ODAD4, RAB5C, ENSG00000267261, ENSG00000267658, ATP6V0A1, EZH1, VPS25, PSME3, PTGES3L-AARSD1, RUNDC1, PTGES3L, MIR2117HG, MIR2117, G6PC3, NMT1, DCAKD, PLCD3,
HEXIM2-AS2, ARHGAP27, AC068234.3, PRR15L, NFE2L1-DT, ABI3, GNGT2, ITGA3, PICART1, MRPL27, EME1, LOC101927253, AC005921.2, MBTD1, ENSG00000280233, SRSF1, ENSG00000266086, ENSG00000279069, TSPOAP1-AS1, SEPTIN4, CLTC, AC091271.1, ENSG00000267526, USP32, SEPTIN7P12,
RN7SL606P, ENSG00000270324, AC005828.4, SNORD104, SNHG25, SNORA50C, ENSG00000281311, ENSG00000256826, DDX5, ENSG00000270714, RGS9, PSMD12, KPNA2, ENSG00000283376, ABCA5, LINC01483, CASC17, RPL38, TTYH2, MGC16275, CD300LD, SMIM5, AC087749.2, RNU6-24P, PRPSAP1,
TNRC6C, ENSG00000289922, RNU6-638P, MIR657, MIR3065, MIR338, TSPAN10, CCDC137, OXLD1, AC145207.2, NPB, MAFG-AS1, CENPX, SECTM1, TEX19, FOXK2, THOC1, ENSG00000263884, LINC01925, YES1, AP000894.4, LINC01904, ENSG00000266373, LOC124900409, MTCL1,
VAPA, AP005271.1, AP006219.1, AP006219.2, LOC101927410, ENSG00000280302, ENSG00000289550, ENSG00000267199, LINC01444, CABLES1, RPL23AP77, AC104961.1, DTNA-AS1, KRT8P5, ENSG00000267337, ST8SIA5, ST8SIA5-DT, ENSG00000280212, RPL17-C18orf32, RPL17, SNORD58B, ACAA2, SCARNA17, ENSG00000252139, ENSG00000267322,
ENSG00000280098, LOC105372143, ENSG00000224367, AC105094.2, PHLPP1, AC005909.1, AKR1B10P2, ENSG00000267409, MADCAM1, BSG, RNU6-1223P, REXO1, GADD45B, PIP5K1C, EEF2, EBI3, UBXN6, UHRF1, CATSPERD, LONP1, ENSG00000290427, TRAPPC5, AC010336.3, CTXN1, ENSG00000269139,
CD320, RAB11B, MIR4999, RAB11B-AS1, ENSG00000167807, FDX2, RAVER1, AC114271.1, CDC37, MIR1181, SPC24, ECSIT, ENSG00000269693, FBXW9, MIR5684, FARSA, TRMT1, IER2, ENSG00000267598, ADGRL1-AS1, ENSG00000267147, AC008569.1, ENSG00000289330, C19orf44, CALR3,
AC008764.7, ENSG00000279748, AC008737.3, AC010463.3, ANO8, GTPBP3, MIR3189, FKBP8, UBA52, REX1BD, TSSK6, NDUFA13, ENSG00000258674, ENSG00000259242, BNIP3P40, LINC00662, LINC02987, AC020905.1, POP4, TSHZ3, ENSG00000267662, ANKRD27, RGS9BP, AC008805.2, RHPN2,
ENSG00000243864, LSM14A, AC010504.1, FXYD5, ENSG00000288731, ENSG00000289246, ALKBH6, ENSG00000248101, LOC101927572, WDR62, ZNF146, ZNF565, SPINT2, SPRED3, ENSG00000267375, ENSG00000268083, HNRNPL, GMFG, SAMD4B, AC011445.2, ENSG00000187534, PLD3, C19orf47, PRX, SERTAD3,
BLVRB, SPTBN4, SHKBP1, SNRPA, ACTMAP, RAB4B, ENSG00000171570, EGLN2, CYP2B7P, CYP2S1, B9D2, TMEM91, CIC, LYPD3, ZNF576, IRGQ, SRRM5, ZNF45, ZNF222, ENSG00000267022, ENSG00000267144, ZNF226, AC138470.2, ENSG00000224366, MIR4531,
TOMM40, ENSG00000267282, PPP1R13L, POLR1G, FOXA3, IGFL4, PPP5D1P, PTGIR, DACT3-AS1, ENSG00000269014, AP2S1, DHX34, ENSG00000288827, MEIS3, SULT2B1, HSD17B14, FTL, PRR12, FUZ, TBC1D17, AKT1S1, VRK3, ETFB, AC008750.5, ZNF614,
ENSG00000268015, CACNG7, MBOAT7, TSEN34, RPS9, AC245052.1, DNAAF3-AS1, AC020922.4, NAT14, ZSCAN5A, ZSCAN5A-AS1, ZNF749, ZNF419, ENSG00000268107, RNF225, ZNF446, AC012313.7, SH3YL1, ACP1, RNASEH1, RNASEH1-DT, ENSG00000286905, ID2, ID2-AS1, IAH1,
ADAM17, ENSG00000271855, LINC01954, LOC105373429, LOC100506405, MIR3681HG, AC009486.1, LOC100506474, NBAS, ENSG00000228999, LINC01884, AC012506.2, AC013267.2, DRC1, SLC35F6, AGBL5-AS1, AC013403.2, TRIM54, ZNF513, ZNF512, ENSG00000259080, LINC01460, ENSG00000280154, XDH, ENSG00000223951,
LTBP1, PRKD3, QPCT, ENSG00000285925, ATL2, ENSG00000227028, RN7SL531P, THADA, SLC3A1, PREPL, AC017006.1, AC016722.1, CALM2, ENSG00000273269, BCYRN1, MSH2, MSH6, PPP1R21, ENSG00000272663, AC010967.2, CIMIP6, ENSG00000228108, EML6, CCDC88A, PPIAP63,
ENSG00000233723, PAPOLG, RN7SL51P, AC092155.1, AFTPH, ENSG00000260101, AC007880.1, CEP68, LINC02245, RN7SL635P, VTRNA2-2P, ETAA1, LINC01829, GKN1, ENSG00000275381, PCYOX1, TIMCC, AC022201.2, ATP6V1B1-AS1, SPR, LOC112268419, BOLA3, BOLA3-DT, RTKN, MRPL53,
TLX2, LINC01291, LRRTM4-AS1, ENSG00000225787, RETSAT, ELMOD3, USP39, KANSL3, SEMA4C, TMEM131, INPP4A, ENSG00000230140, LOC105373514, IL1R1, IL1R1-AS1, ST6GAL2, MALL, CKAP2L, IL1B, IL1RN, RNU6-744P, AC104653.2, CCDC93, ENSG00000279227, AC018866.1,
AC012508.1, AC012508.2, LOC105373604, AMMECR1L, NCKAP5-AS2, RNA5SP104, MIR128-1, RNU7-2P, ENSG00000231079, LINC01931, AC023469.2, TANK, ENSG00000224467, ENSG00000230918, EIF3EP2, CSRNP3, KLHL41, SP3, ENSG00000289296, AC016737.2, ATF2, MIR933, AC096649.1, FKBP7, AC010680.2,
DUSP19, ITGAV, PMS1, ORMDL1, NAB1, AC006460.2, MYO1B, MYO1B-AS1, ENSG00000274845, SLC39A10, STK17B, ENSG00000231699, SPATS2L, RNY4P34, ENSG00000290906, ORC2, ENSG00000183308, STRADB, TMEM237, AC007279.2, ALS2, SNORD70, CARF, WDR12, LOC100419679,
ABI2, AC016903.1, LOC105373845, AC007383.3, KLF7, CCNYL1, FZD5, LOC105373854, CRYGC, AC093865.1, FN1, ENSG00000230695, MARCHF4, IGFBP2, BCS1L, ZNF142, PRKAG3, TUBA4A, TUBA4B, SLC4A3, LOC124908064, ENSG00000233868, ENSG00000278083, AC073641.1, ENSG00000230621,
LOC124900533, AGFG1, MIR5703, SCYGR10, CAB39, ARMC9, ENSG00000289018, PTMA, ENSG00000260622, ENSG00000275157, HJURP, AC005538.3, SPP2, ENSG00000280744, GBX2, GBX2-AS1, LOC105373953, PER2, RNA5SP122, FAM110A, LOC100289473, SIRPA, AL117335.1, DDRGK1, LINC01730,
MAVS, PANK2, ENSG00000229539, RPS4XP2, ENSG00000182621, SNAP25-AS1, AL050403.2, AL161938.1, LINC00687, SNRPB2, AL034428.1, RIN2, LOC105372564, THBD, MCTS2, ID1, ENSG00000289875, TTLL9, NECAB3, AL121906.1, RALY, RALY-AS1, EIF2S2, AHCY, AL109824.1,
PROCR, ENSG00000279253, ENSG00000235214, EIF6, AL035420.1, AL035420.3, AL035420.2, SNHG17, SNORA71A, MIR6871, L3MBTL1, HNF4A, MIR3646, ADA, ENSG00000132832, SLPI, TNNC2, SNX21, CTSA, NEURL2, ZMYND8, AL354813.1, LINC01273, ENSG00000228663, ENSG00000287886,
AC006076.1, PFDN4, APCDD1L, APCDD1L-DT, MIR298, LOC105372703, ENSG00000130703, RPS21, ENSG00000273812, ENSG00000289634, ZNF512B, TCEA2, MIR155HG, AJ006995.1, GRIK1-AS3, KRTAP21-3, SOD1, ENSG00000234509, MRAP-AS1, RNA5SP490, USF1P1, LOC124905013, DOP1B, CBR3-AS1, DSCR9,
AP001432.1, DYRK1A, LOC105372802, ETS2, BRWD1, ENSG00000238141, ENSG00000255568, MX2, AP001476.2, SPATC1L, ENSG00000228404, XKR3, AC000068.2, UFD1, CDC45, ENSG00000281548, ENSG00000289960, RPL8P5, SERPIND1, YPEL1, AP000553.8, RNA5SP493, ENSG00000289564, GNAZ, ZDHHC8BP,
RN7SL757P, CCDC117, ENSG00000279699, TBC1D10A, PES1, SLC35E4, OSBP2, DRG1, PISD, DEPDC5, LARGE1, LARGE1-AS1, TOM1, AL008635.1, EIF3D, CSF2RB, H1-0, APOBEC3C, ENSG00000284554, MRTFA, L3MBTL2, SMDT1, POLDIP3, Z93241.1, RNU12,
PACSIN2, SHISAL1, MIR1249, WNT7B, ENSG00000182257, AL121672.3, PPARA, TRCR1, BRD1, PIM3, CHL1-AS1, AC087430.1, RPUSD3, IL17RC, ENSG00000288550, CRELD1, RPL13AP27, XPC, LSM3, NR2C2, COL6A4P1, GALNT15, LINC00690, AC010139.1, TBC1D5,
ZNF385D-AS2, ENSG00000289130, NGLY1, OXSM, CMC1, AZI2, ZCWPW2, ENSG00000283563, LINC01985, GLB1, TMPPE, CLASP2, ENSG00000289420, LRRFIP2, AC099332.1, SEC22C, NKTR, ALS2CL, PTPN23, PTPN23-DT, CELSR3, ENSG00000228350, QRICH1, ENSG00000290315, RHOA,
TCTA, ENSG00000290318, NICN1, ENSG00000283189, AMIGO3, RBM5-AS1, TUSC2, RASSF1, RNA5SP131, PARP3, RRP9, ABHD14B, ACY1, TWF2, WDR82, CACNA1D, CACNA2D3-AS1, LOC124909383, KCTD6, AC116036.2, ACOX2, SNRPB2P1, AC099542.1, AC129807.1, CHMP2B,
MIR4795, LOC124906343, ENSG00000184220, MIR3921, TBC1D23, CEP97, RDUR, MYH15, GUCA1C, NECTIN2P1, PHLDB2, CCDC80, ENSG00000240751, MIR8076, NAA50, QTRT2, CCDC191, AC093010.2, LRRC58, BTNL12P, SEMA5B, MYLK, MIR7976, TPRA1, RNU6-823P,
TMCC1, KY, ARMC8, ESYT3, RASA2, TRPC1, AC072028.1, U2SURP, U2SURP-AS1, HPS3, AC108751.4, WWTR1-AS1, ENSG00000242791, ENSG00000289086, LOC101928105, ENSG00000290079, AC068985.1, RN7SL715P, KCNAB1, AC091607.2, TIPARP, PTX3, VEPH1, RSRC1, AC112770.1,
LINC01322, PHC3, PLD1, NLGN1-AS1, LOC105374235, USP13, KLHL24, ABCF3, FAM131A, ENSG00000288576, VPS8, IGF2BP2-AS1, ENSG00000197099, LOC101929106, AC092941.2, P3H2, ENSG00000288979, APOD, TNK2, ENSG00000224614, RNU6-910P, FYTTD1, RUBCN, ZNF721, ABCA11P,
NEUID, AC139887.5, FGFRL1, AC147067.1, ENSG00000249673, ADRA2C, RN7SKP113, MRFAP1, AC099550.1, LOC124900179, AC068944.1, LOC100533708, ENSG00000286212, ARAP2, ARAP2-AS1, PGM2, KLF3, ENSG00000231160, RHOH, CORIN-AS1, OCIAD2, SRD5A3, ENSG00000288695, PAICS, PPAT,
LOC100419046, TMPRSS11BNL, ENSG00000291282, RNU6-784P, AC009570.1, MOB1B, MOB1B-AS1, SLC4A4, ADAMTS3, ODAPH, ENSG00000229717, CCNG2, ENSG00000239793, HNRNPD, ENSG00000272677, COPS4, PLAC8, ARHGAP24, HSD17B13, RPL31P24, ENSG00000288563, ENSG00000249049, BMPR1B, RAP1GDS1, ENSG00000214559,
ENSG00000289532, MTTP, TRMT10A, LAMTOR3, ENSG00000251636, INTS12, DKK2, LARP7, CAMK2D, RNU6-119P, MYOZ2, FGF2, ENSG00000273007, ENSG00000251526, LINC02615, LINC02172, ELF2, LINC02276, RN7SKP235, ENSG00000279845, MIR548G, ENSG00000280219, MIR4799, NR3C2, ENSG00000288637,
FGB, AC096736.2, LINC02272, LOC100131038, LINC01179, AC079349.1, ENSG00000289249, SAP30-DT, ENSG00000288776, NEIL3, ENSG00000249084, AGA, RN7SKP13, WWC2-AS1, ENSG00000250658, AC010266.1, AC027335.1, ENSG00000250106, OTULIN, OTULIN-DT, RETREG1, LINC02223, CDH18, ENSG00000248156, PURPL,
C5orf22, DROSHA, RNU6-760P, NPR3, PRLR, IL7R, MIR580, CPLANE1, CPLANE1-AS1, ENSG00000248587, EGFLAM, EGFLAM-AS2, ENSG00000248577, PRKAA1, ENSG00000288911, SNORD72, CARD6, AC008875.1, HMGCS1, ENSG00000286048, ENSG00000280159, AC034238.2, AC008786.1, PART1, ENSG00000273701,
ENSG00000275634, SMIM15, ENSG00000251279, LINC02057, LINC03152, SREK1IP1, CWC27, ENSG00000248288, ERBIN, SREK1, AC025442.1, MAST4, ENSG00000229666, ENSG00000253801, AC010280.3, CENPH, ENSG00000280187, AK6, RAD17, TAF9, H2BL1P, FCHO2, ENSG00000272081, ENSG00000249743, ENSG00000249157,
POC5, SV2C, ENSG00000248127, RN7SL208P, S100Z, AP3B1, ENSG00000254170, ENSG00000254310, ARSB, ENSG00000250330, HOMER1, AC026726.1, ENSG00000205464, MIR4280, RNU6-606P, ENSG00000250156, CETN3, CETN3-AS1, ENSG00000249514, ARRDC3-AS1, CCT7P2, ARSK, SKIC3, GLRX, ELL2,
AC104123.1, FABP5P5, ENSG00000289337, ENSG00000227836, MRPS35P2, CHD1, LOC100289230, LOC105379104, GIN1, PPIP5K2, PDZPH1P, AC024587.2, NREP-AS1, EPB41L4A-AS3, REEP5, ZNF474-AS1, PPIC, ENSG00000249996, MINAR2, ENSG00000221562, RPL11P2, RAPGEF6, MIR3936, GDF9, UQCRQ,
ATP6V0E1P1, LOC105379178, SAR1B, SEC24A, CXCL14, SLC25A48, AC034206.1, HNRNPA0, NPY6R, ECSCR, ENSG00000279686, CXXC5-AS1, LOC124900193, ANKHD1-DT, ANKHD1, ANKHD1-EIF4EBP3, ENSG00000283155, ENSG00000288892, PCDHGC5, ENSG00000231579, NR3C1, PRELID2, SPINK13, ARHGEF37, GRIA1,
MFAP3, FAM114A2, MIR378H, NIPAL4, ENSG00000285868, UBLCP1, ENSG00000288764, ENSG00000249738, ENSG00000248626, LOC102546299, RPS15P6, AC008708.1, NPM1, LOC105377727, LINC01944, ENSG00000289170, ENSG00000290019, RPL26L1, RPL26L1-AS1, CREBRF, CEP192P1, AC139493.2, CLTB, UNC5A, MXD3,
AC106795.5, MAML1, MAPK9-DT, ZFP62, TRIM41, MIR4638, DUSP22, ENSG00000287265, KU-MEL-3, RPP40, LYRM4-AS1, AL359643.2, FARS2-AS2, ENSG00000219986, AL445430.2, NOL7, ENSG00000261071, ENSG00000286631, ENSG00000289981, CDKAL1, LOC105374974, GMNN, RIPOR2, AL133268.3, ENSG00000217805,
CARMIL1, LINC02980, H3C1, H4C1, ENSG00000290055, ABT1, ZNF184, AL021918.5, H2BC16P, H2AC16, ENSG00000225173, ENSG00000204709, RN7SL471P, ENSG00000270896, DDX39BP2, PPP1R11, IER3, HCG20, ENSG00000237775, ENSG00000222895, ENSG00000288587, GPANK1, MSH5, MSH5-SAPCD1, HSPA1A,
HSPA1L, ENSG00000289637, HSPA1B, ENSG00000289829, C2-AS1, TNXB, ENSG00000286974, RNF5, AGPAT1, HCG25, ENSG00000289975, TAPBP, HMGA1, NUDT3, SPDEF, TAF11, MIR7111, SRPK1, MAPK14, SRSF3, MTCH1, DNAH8, ENSG00000236355, UNC5CL, TOMM6,
ENSG00000289216, PEX39, TJAP1, MRPS18A, VEGFA, AL136131.3, SCIRT, NFKBIE, AARS2, SUPT3H, RUNX2, RPL36P10, GSTA3, TINAG, ENSG00000289911, LOC124900229, LMBRD1, AL035467.2, MIR4282, LOC101928516, FILIP1, ENSG00000231533, ENSG00000279022, PKMP3, AKIRIN2,
UFL1, ENSG00000233797, ENSG00000283010, ENSG00000289501, BEND3, AFG1L, CDK19, RNU6-1115P, AMD1, FYN, Z99289.3, ENSG00000289198, RPSAP43, ENSG00000228624, CEP85L, FAM184A, ENSG00000219784, PKIB, SMPDL3A, TRMT11, AL034349.1, AL583803.1, CCN2, RBM11P1, AL591115.1,
LINC01010, MAP3K5-AS1, LINC02539, HEBP2, ENSG00000215878, TXLNB, LINC01625, LINC02941, MIR3668, ADGRG6, ENSG00000229017, ENSG00000229036, ENSG00000257065, SF3B5, UTRN, ENSG00000288551, RNA5SP222, STXBP5, SYNE1, CLDN20, AL031773.1, ARID1B, ENSG00000292246, ENSG00000112541, LINC00602,
ENSG00000216624, AL109924.4, AL136129.1, AL009176.1, AL135910.1, WDR27, C6orf120, ENSG00000285733, RPL12P23, DNAAF5, ZFAND2A, ZFAND2A-DT, TNRC18, ENSG00000290091, FBXL18, ACTB, FSCN1, PMS2, MIOS, ENSG00000272894, AC004160.1, ETV1, DGKB, LINC02889, LOC101927769,
RAPGEF5, GSDME, ENSG00000234999, HIBADH, FKBP14, ZNRF2, AQP1, ENSG00000251999, FKBP9, BBS9, RP9, RNU6-438P, DPY19L2P1, EPDR1, ENSG00000290065, STK17A, URGCP, POLD2, MIR4657, AC004869.2, AC004870.4, TNS3, AC099681.2, ENSG00000205596, ENSG00000232546,
CLDN3, GTF2I, CCL26, CCL24, HSPB1, MAGI2-AS3, RNA5SP234, SEMA3C, ENSG00000289996, AC002456.1, GNGT1, COL1A2-AS1, COL1A2, BHLHA15, PDAP1, BUD31, ZSCAN21, STAG3, GPC2, STAG3L5P, ENSG00000290682, ZCWPW1, MEPCE, SPACDR, PCOLCE-AS1,
POP7, EPHB4, SERPINE1, PLOD3, ZNHIT1, AC005086.2, ENSG00000252824, DNAJC2, PSMC2, PUS7, SYPL1, NAMPT, NAMPT-AS1, HBP1, ENSG00000225935, HRAT17, AC006159.1, UBE2H, ENSG00000244036, ENSG00000274500, ENSG00000278055, MKLN1, MIR6133, RPS15AP23, SLC35B4,
BPGM, FAM180A, ENSG00000289600, CREB3L2, TBXAS1, MKRN1, NDUFB2, NDUFB2-AS1, AC004918.4, TRBV12-4, TRBV30, ENSG00000289938, FAM131B, EPHA1-AS1, ENSG00000176510, OR2F2, ENSG00000286171, AC073140.2, RNY4, ZNF282, FASTK, SMARCD3, RHEB, ENSG00000217825, ENSG00000278998,
EN2, EN2-DT, SHH, ENSG00000288985, ENSG00000289473, AC106845.1, TUSC3, AC079193.2, PSD3-AS1, LOC100128993, CSGALNACT1, INTS10, LOC105379311, REEP4, AC100861.2, GNRH1, BNIP3L, SDAD1P1, STMN4, MIR3622B, ENSG00000279302, MIR3622A, AC084262.1, AC131254.2, ENSG00000219491,
LINC01605, NSD3, AC087623.2, RPL7AP80, TCIM, AP3M2, DKK4, VDAC3, AC090739.1, ENSG00000287959, AC013701.2, ENSG00000253810, MRPL15, SNORA1B, LOC124900267, RNU6-1324P, ENSG00000245910, RPS20P20, ELOC, PI15, PEX2, ENSG00000288756, FABP4, AC060765.1, ATP6V0D2,
LOC100419762, PARAIL, NBN, ENSG00000253118, AC104211.3, FLJ46284, CDH17, MTERF3, PTDSS1, RPL19P14, OSR2, AC016877.3, ENSG00000253912, RNF19A, ENSG00000202360, AP003469.3, NCALD, LOC101927245, AC025370.2, SLC25A32, DCAF13, RIMS2, ANGPT1, AC091010.1, ENSG00000253434,
AC084114.1, SNTB1-AS2, SNTB1, DERL1, FBXO32, FER1L6-AS1, AC100871.2, LOC101927588, NSMCE2, LRATD2, ENSG00000278324, MIR1207, AC100822.1, MIR7848, LINC01300, SLURP2, GSDMD, LOC100310756, PYCR3, SACK1H, IQANK1, MIR4664, CYC1, VPS28, PPP1R16A,
AL161725.2, RNU6-1327P, RCL1, PLGRKT, AL161443.1, ENSG00000288042, AL354694.1, ACER2, AL391834.3, HACD4, IFNA1, ENSG00000277653, ELAVL2, AL161628.1, IFT74, PLAA, UBE2R2, UBAP1, DNAI1, FAM219A, IL11RA, AL162231.2, PHF24, LOC100420114, PIGO,
PIGO-AS1, TESK1, ENSG00000288586, CREB3, TLN1, MIR6853, AL133410.1, AL512604.3, EBLN3P, GRHPR, ALDH1B1, TJP2, LOC124902178, MAMDC2, LINC01504, ANXA1, AL451127.2, ENSG00000270954, CARNMT1, PCA3, AGTPBP1, ENSG00000289214, ISCA1, TUT7, LOC105376127,
ENSG00000234460, PAICSP2, CENPP, NOL8, ASPN, IPPK, ENSG00000213761, ENSG00000229345, RNU2-46P, LOC158434, RNU6-1160P, CDC14B, ZNF782, TDRD7, AL512590.3, ANP32B, NR4A3, ERP44, INVS, RNF20, PGAP4, ENSG00000234323, ZNF462, PPIAP88, ELP1,
ABITRAM, TXNDC8, MIR7702, ZNF483, BSPRY, HDHD3, RGS3, TNFSF15, CDK5RAP2, ENSG00000270917, PSMD5, ENSG00000225078, NR6A1, GOLGA1, HSPA5, HSPA5-DT, ENSG00000227068, SLC25A25, NAIF1, ENSG00000234771, TRUB2, COQ4, ZDHHC12, ENSG00000223478, ENDOG,
PHYHD1, SH3GLB2, CRAT, AL353803.4, LOC124900284, POMT1, PRRT1B, LOC124902301, PAEP, QSOX2, SNHG7, SNORA17A, ENSG00000281808, TRAF2, MIR4479, ENSG00000213590, SSNA1, ANAPC2, RNF224, PLCXD1, ENSG00000169093, AKAP17A, RNA5SP499, CLTRN, MIR23C,
EIF1AX, SMS, SAT1, SAT1-DT, LOC127933115, ENSG00000289472, MAGEB2, TAB3, AL592164.1, ENSG00000289570, AC092268.2, LINC01204, ENSG00000270069, RP2, ENSG00000288759, CDK16, ZNF41, ENSG00000196741, SYP, KANTR, AL591212.1, IQSEC2, EDA2R, ENSG00000228328, STARD8,
MIR676, RNA5SP507, LOC105373244, ENSG00000229324, OGT, MIR374A, MIR545, UPRT, ABCB7, RTL3, MIR548M, ENSG00000229693, DRP2, MTND2P2, MTND1P32, ENSG00000224031, SLC25A53, LOC101928335, COL4A5, COL4A6, ALG13, PLS3-AS1, IL13RA1, LAMP2, ENSG00000181511,
XPNPEP2, PHF6, ARHGEF6, ENSG00000225125, MAMLD1, CD99L2, ATP2B3, PLXNB3, SNORA70, SLC10A3, CLIC2, DDX3Y, NLGN4Y-AS1, ENSG00000234620
